# DNA polymerase activity

Organism: Dictyostelium discoideum
Source: Gene Ontology annotations
Aspect: molecular function
Evidence codes: IEA electronic annotation; ISS sequence or structural similarity

Catalysis of the reaction: a 2'-deoxyribonucleoside 5'-triphosphate + DNA(n) = diphosphate + DNA(n+1).

Genes annotated directly (1):
- DDB_G0283189 (hypothetical protein): enables, ISS; IEA

Genes annotated directly: enables, IEA (4):
- DDB_G0293918 (hypothetical protein)
- polA1 (DNA polymerase alpha catalytic subunit)
- polB (DNA polymerase X family protein)
- polD1 (DNA polymerase delta catalytic subunit)

Further genes annotated to more specific terms (110):
- DDB_G0267210 (hypothetical protein)
- DDB_G0267212 (hypothetical protein)
- DDB_G0267240 (hypothetical protein)
- DDB_G0267304 (hypothetical protein)
- DDB_G0267326 (hypothetical protein)
- DDB_G0267338 (hypothetical protein)
- DDB_G0267342 (hypothetical protein)
- DDB_G0267356 (hypothetical protein)
- DDB_G0267362 (hypothetical protein)
- DDB_G0267366 (hypothetical protein)
- DDB_G0267780 (hypothetical protein)
- DDB_G0268340 (hypothetical protein)
- DDB_G0268508 (hypothetical protein)
- DDB_G0268524 (hypothetical protein)
- DDB_G0268580 (hypothetical protein)
- DDB_G0268608 (hypothetical protein)
- DDB_G0268944 (hypothetical protein)
- DDB_G0269036 (hypothetical protein)
- DDB_G0269056 (hypothetical protein)
- DDB_G0269072 (hypothetical protein)
- DDB_G0269098 (hypothetical protein)
- DDB_G0269266 (hypothetical protein)
- DDB_G0270458 (hypothetical protein)
- DDB_G0270464 (hypothetical protein)
- DDB_G0270650 (hypothetical protein)
- DDB_G0270770 (hypothetical protein)
- DDB_G0270792 (hypothetical protein)
- DDB_G0270852 (hypothetical protein)
- DDB_G0270860 (hypothetical protein)
- DDB_G0270886 (hypothetical protein)
- DDB_G0270950 (hypothetical protein)
- DDB_G0270954 (hypothetical protein)
- DDB_G0271018 (hypothetical protein)
- DDB_G0271452 (hypothetical protein)
- DDB_G0272290 (hypothetical protein)
- DDB_G0272400 (hypothetical protein)
- DDB_G0273327 (hypothetical protein)
- DDB_G0273345 (hypothetical protein)
- DDB_G0273761 (hypothetical protein)
- DDB_G0273879 (hypothetical protein)
- DDB_G0274753 (hypothetical protein)
- DDB_G0274837 (hypothetical protein)
- DDB_G0275221 (hypothetical protein)
- DDB_G0275943 (hypothetical protein)
- DDB_G0276171 (hypothetical protein)
- DDB_G0276197 (hypothetical protein)
- DDB_G0276313 (hypothetical protein)
- DDB_G0276387 (hypothetical protein)
- DDB_G0276981 (hypothetical protein)
- DDB_G0276983 (hypothetical protein)
- DDB_G0277365 (hypothetical protein)
- DDB_G0277521 (hypothetical protein)
- DDB_G0277711 (hypothetical protein)
- DDB_G0279055 (hypothetical protein)
- DDB_G0279127 (hypothetical protein)
- DDB_G0279389 (hypothetical protein)
- DDB_G0279691 (hypothetical protein)
- DDB_G0280011 (hypothetical protein)
- DDB_G0280031 (hypothetical protein)
- DDB_G0280521 (hypothetical protein)
- DDB_G0281297 (hypothetical protein)
- DDB_G0281455 (hypothetical protein)
- DDB_G0281491 (hypothetical protein)
- DDB_G0281535 (hypothetical protein)
- DDB_G0281941 (hypothetical protein)
- DDB_G0282679 (hypothetical protein)
- DDB_G0282753 (hypothetical protein)
- DDB_G0282797 (hypothetical protein)
- DDB_G0285089 (hypothetical protein)
- DDB_G0285305 (hypothetical protein)
- DDB_G0285317 (hypothetical protein)
- DDB_G0285325 (hypothetical protein)
- DDB_G0285835 (hypothetical protein)
- DDB_G0285841 (hypothetical protein)
- DDB_G0286547 (hypothetical protein)
- DDB_G0286823 (hypothetical protein)
- DDB_G0287149 (UMUC-like DNA-repair protein)
- DDB_G0287447 (DNA polymerase III, epsilon subunit)
- DDB_G0289107 (hypothetical protein)
- DDB_G0289805 (hypothetical protein)
- DDB_G0291223 (hypothetical protein)
- DDB_G0291620 (hypothetical protein)
- DDB_G0291878 (hypothetical protein)
- DDB_G0291884 (hypothetical protein)
- DDB_G0291940 (hypothetical protein)
- DDB_G0291958 (hypothetical protein)
- DDB_G0291964 (hypothetical protein)
- DDB_G0292060 (hypothetical protein)
- DDB_G0292260 (hypothetical protein)
- DDB_G0292338 (hypothetical protein)
- DDB_G0292372 (hypothetical protein)
- DDB_G0292452 (hypothetical protein)
- DDB_G0292796 (hypothetical protein)
- DDB_G0293152 (hypothetical protein)
- DDB_G0293350 (hypothetical protein)
- DDB_G0293490 (hypothetical protein)
- DDB_G0293630 (hypothetical protein)
- DDB_G0293764 (hypothetical protein)
- DDB_G0293818 (hypothetical protein)
- DDB_G0293964 (hypothetical protein)
- DDB_G0294180 (hypothetical protein)
- DDB_G0294236 (hypothetical protein)
- DDB_G0294320 (hypothetical protein)
- DDB_G0294338 (hypothetical protein)
- DDB_G0294346 (hypothetical protein)
- DDB_G0294609 (hypothetical protein)
- nola4 (DKCLD domain-containing protein)
- polA (3'-5' exonuclease domain-containing protein)
- polD2 (DNA polymerase delta subunit 2)
- polZ (DNA polymerase zeta catalytic subunit)

Identifier: GO:0034061
Parent terms: is a nucleotidyltransferase activity; is a catalytic activity, acting on DNA
Child terms with annotated genes: DNA-directed DNA polymerase activity (114); RNA-directed DNA polymerase activity (103)
